Set: nimesulide CTD 00000666
Species: Homo sapiens
Database: Enrichr library DSigDB
Set type: genes related to a drug: targets, kinase assay hits, perturbation signatures and literature links
Resource: http://tanlab.ucdenver.edu/DSigDB/DSigDBv1.0/

Genes (73):
ABCB1, ABCC1, ABCG2, ANGPTL4, APEX1, AREG, BAK1, BAX, BCL2, BID, BIRC5, C1QB, CASP3, CASP8, CASP9, CAT, CAV1, CCL2, CCND1, CDKN1A, CDKN1B, CDKN2C, CFTR, CTNNB1, CXCL8,
CYP19A1, CYP1A2, CYP2C19, CYP2C9, CYP2D6, EDNRB, EHMT2, EREG, F2, GPX1, GSK3B, H2AX, HRAS, ICAM1, IFNG, IL10, IL1A, IL1B, IL6, ITGA5, JUN, KCNH2, LHB, MAPK1, MAPK3,
MAPK9, MMP9, MPO, NFE2L2, PARP1, PAWR, PLIN2, PPARA, PPARD, PPARG, PSEN2, PTGS1, PTGS2, SELE, SELL, SOD2, SP1, SULT1A1, TDP1, TNF, VCAM1, VEGFA, VEGFC
